Transcription factor: ZNF764 (zinc finger protein 764)
Species: Homo sapiens
Database: ChEA3 tissue library, retina
Content: genes co-expressed with the factor in samples of this tissue

Co-expressed genes (300):
ST20 SENP8 ZNF689 MRPL46 DNAJC17 UNK TLE3 AC004381.6 SAXO2 ABCA17P METTL22 RPSAP27 RP11-517A5.6 TIPIN LRRC37A17P GOLGA8VP UBE2Q2P1 GAPDHP76 ZNF319 RAC1P1 EIF3LP3 AC090453.1 RPL23P2 RP11-1166P10.1 RP11-492L8.1
PNLIP AF038458.4 ATXN3L ZNF688 FKBP1C EEF2K ZNF48 HMG20A ASB7 NBPF17P LARP7P1 TLK2P1 TAS2R60 AC009950.1 CTD-2561J22.2 CABLES1 RP11-1082I11.2 VN1R9P RP11-579O24.1 RP11-685B14.1 RP11-37J13.1 DPPA3P3 CPXCR1 IGDCC4 HSPD1P5
VDAC1P3 RP11-343H5.4 FKBP1AP2 RNASE11 AC005014.5 RANP7 OR2T33 RP11-325K19.2 PSAT1P4 RTF1 BRICD5 VN1R46P RP13-228J13.8 PROCA1 RP11-502F1.2 RPS7P2 CTD-2200P10.3 VPS39 RP3-401D24.1 SLC25A41 CENPUP1 OR5BS1 WBP1LP1 DPEP3 RP13-608F4.5
RP11-812E19.5 C1DP5 RP11-411B10.8 TRAJ58 OR8J1 C17orf78 HMGB3P3 RP11-25C15.1 C19orf44 MTATP6P24 COPS5P1 MAGEB3 RP11-200A13.1 CH17-431G21.1 RP11-513D4.3 SUB1P1 PDCD7 NUTF2P5 PIGBOS1 RP11-603B13.1 SLC22A7 IGLVVI-25-1 IGHG2 AC078899.1 OR7E87P
GAS2L2 RNASE12 RP13-77O11.12 SPRR4 RP11-20B24.3 AL591704.9 AC005838.2 VDAC2P1 RP11-42L13.3 HNRNPA1P51 OR8H3 RP6-127F18.2 WDR73 RP11-432M8.20 IGKV3-20 AE000659.41 RP11-101B14.4 MRPS36P5 PUDPP1 RNF19BPX RP11-585K6.2 RP11-89K11.1 TRBV5-2 CALML4 HLA-DPA3
NDUFB4P7 OR52E1 RPL26P30 RP11-173M1.5 OR13Z2P CTD-2057J6.1 DDX43P2 MTCO1P24 GLUD1P4 PTPN9 RPL21P126 CWC25 ADGRG3 RP11-8L8.1 AC092638.2 BX682235.1 AC009263.2 RP11-93I21.2 VEZF1P1 FCF1P3 RP11-651H2.1 MTCO1P2 AF003529.2 RP11-175P19.2 RP11-325L12.3
CLUHP3 DDX10P2 NPM1P51 RP11-618I10.1 RP11-762J3.1 RP4-630C24.1 CTD-3093B17.2 RP11-370P15.1 FAM197Y1P RP11-193H5.9 OR11H6 MED15P7 HMGN2P31 NTN3 RP11-419L20.2 OTOS CIAO2AP2 VN1R79P RP5-972B16.2 EEF1DP5 GOLGA6L11P RPL21P66 AC012454.4 OR5H7P RP11-432M8.1
CDY20P RP11-241N4.2 RP11-575C1.1 HMGB1P18 RP3-377O6.2 KRT18P35 OR4A21P ZNF646 NUTF2P8 SPDYE21 GRPEL2P3 AC007967.4 HLA-DQB3 IGHVII-49-1 RP11-272G22.1 OR5H2 RP11-513D4.1 USP9YP6 RP11-453O22.1 OR2V2 CTB-83J4.3 RP3-378P9.1 S100A12 AC011233.2 CTB-23I7.3
RP11-109F19.1 OR7E23P AC005626.3 IGHVIII-26-1 RP5-1024G6.9 RP11-275N1.3 GU182343.1 OR2AS2P MTCO2P32 SIGLEC21P TLNRD1 PHKG2 RP11-710E1.1 RP11-366M4.18 AC018880.1 RP11-529G21.3 OR14K1 RPSAP48 TRAV4 RP11-397K18.1 RP11-438O11.1 OR6C5P RP11-19P22.6 RP11-436P7.1 OSBPL9P1
OR4R3P RP11-209M4.1 ATP5MGP5 ZACNP1 RP11-793H4.1 RP11-622A1.1 RP1-128M12.3 XAGE1A RP11-670N15.2 KRT84 SAGE4P NXPE4 OR2AS1P U82671.8 RAC1P3 FAM166AP9 FGF6 LILRP2 SPANXN5 IGKV3-25 POM121L3P VN1R40P CRAMP1 OR7E163P RP11-245G13.1
CTA-125H2.3 RP11-737F10.1 TNP1 OR1A1 MAS1LP2 OR1X5P KCTD9P6 HNRNPA1P58 RFPL4AP6 TRGJP1 MTND3P24 RP11-641A6.5 AC009500.2 PRELID3BP2 RP5-859I17.3 AQP2 CTD-2557P19.4 AC092570.4 KRT125P CTD-3233P19.8 IFNA4 AC092106.2 RP11-32B5.5 PSTPIP2 AP000351.4
KRTAP19-9P SSX14P OR10V1 RP1-107N3.1 RP11-359H3.4 DEFB136 CDY14P CDY23P SLC67A1-AS RP5-967N21.2 RP11-578F21.6 GPR119 OR1X1P NOTCH2P1 CYP4F44P RP11-115A15.4 OR2W5 HEXD OR5BA1P TRBV24OR9-2 IL24 RPL7AP72 ABCB10P1 QTRT1P1 MTCO2P23
